microRNA set: GO0035242 protein arginine omega n asymmetric methyltransferase activity
Species: Homo sapiens
Database: miEAA, miRWalk GO mature

microRNAs (6):
- hsa-let-7e-5p
- hsa-miR-106b-5p
- hsa-miR-1260b
- hsa-miR-330-3p
- hsa-miR-361-3p
- hsa-miR-92a-3p
